microRNA set: Extraembryonic cell
Species: Homo sapiens
Database: miEAA, Published cell specific mature

microRNAs (27):
- hsa-miR-433-3p
- hsa-miR-320b
- hsa-miR-3927-3p
- hsa-miR-1247-5p
- hsa-miR-320a-3p
- hsa-miR-675-3p
- hsa-miR-520h
- hsa-miR-542-3p
- hsa-miR-3116
- hsa-miR-320d
- hsa-miR-1197
- hsa-miR-365b-3p
- hsa-miR-516a-5p
- hsa-miR-483-3p
- hsa-miR-365a-3p
- hsa-miR-410-3p
- hsa-miR-1284
- hsa-miR-193b-3p
- hsa-miR-521
- hsa-miR-376a-5p
- hsa-miR-431-5p
- hsa-miR-149-5p
- hsa-miR-3139
- hsa-miR-320c
- hsa-miR-668-3p
- hsa-miR-519a-3p
- hsa-miR-4636
